Beta-site APP-cleaving enzyme 2 (BACE2)
Therapeutic Target Database, clinical trial target

Gene: BACE2
Synonyms: Theta-secretase; Membrane-associated aspartic protease 1; Memapsin-1; Down region aspartic protease; DRAP; Beta-site amyloid precursor protein cleaving enzyme 2; Beta-site APP cleaving enzyme 2; Beta-secretase 2; Aspartyl protease 1; Aspartic-like protease 56 kDa; Asp 1; ASP21; ASP1; ALP56; AEPLC
EC number: EC 3.4.23.45
Function: Responsible for the proteolytic processing of the amyloid precursor protein (APP). Cleaves APP, between residues 690 and 691, leading to the generation and extracellular release of beta-cleaved soluble APP, and a corresponding cell-associated C-terminal fragment which is later released by gamma-secretase. It has also been shown that it can cleave APP between residues 671 and 672. Responsible also for the proteolytic processing of CLTRN in pancreatic beta cells.

Drugs by highest clinical status
Clinical trial: example 98 (WO2011020806) (inhibitor)
Investigative: example 20 (WO2010128058) (inhibitor); example 41 (WO2012028563) (inhibitor); 2ewy (inhibitor); example 92 (WO2012095521) (inhibitor); PMID21907142CJ (inhibitor); example 2 (WO2013004676) (inhibitor)
